Organism: Homo sapiens
Source: DoRothEA, low-confidence levels D and E
Confidence scale: A (highest, curated) to E (lowest, predicted from motifs or co-expression)

Confidence E, positive mode of regulation (207):
AASDH, ACVR2A, ADNP, AIRIM, AKAP10, ALG10B, ALKBH8, AP4E1, APPBP2, ARID4A, ASB7, ASTE1, BBS10, BICRAL, CCDC112, CDK13, CEP120, CEP295, CHD6, CHD8, CHD9, COIL, CRNKL1, CUL5, DBR1,
DCAF17, DDX6, DNAJB14, EDRF1, ELMOD2, EPC1, EPM2AIP1, ERCC4, ESCO1, ETAA1, FBXO38, FRS2, GIGYF2, GNPDA2, GOPC, GORAB, GOSR1, GPALPP1, GPATCH8, GTF3C4, HELQ, HMG20A, HPS3, IFT70A, IREB2,
KAT7, KCTD18, KDM3B, KLHL20, KRIT1, LATS1, MAML3, MAP10, MBLAC2, MCM9, MED23, METTL14, MGA, MIGA1, MLH3, MSANTD4, MSL2, MTERF1, MTX3, NBPF12, NKAPD1, NPAT, NSUN3, NUP107, NUP160,
OBI1, ORC5, PALB2, PDIK1L, PGGT1B, POC5, PTPN4, PUM2, RAE1, RBAK, RBSN, REST, RFC1, RFWD3, RIMOC1, RMI1, RPAP2, RSBN1, RSBN1L, RUFY2, SAAL1, SACM1L, SASS6, SCAND3, SCYL3,
SEC22A, SENP1, SETDB1, SLC39A10, SOCS6, SPG11, TASOR, TBP, TDP2, TFAM, THAP6, THUMPD1, TIGD6, TIRAP, TMEM161B, TMEM209, TOGARAM1, TRAFD1, TRAPPC11, TRIM23, TRIP4, TRUB1, TYW5, U2SURP, UBE3A,
VCPIP1, VIRMA, WDR35, XPO7, ZBTB24, ZBTB26, ZBTB39, ZBTB41, ZBTB6, ZBTB8A, ZDHHC6, ZFP30, ZFP37, ZFP69, ZFP82, ZIK1, ZKSCAN3, ZKSCAN4, ZKSCAN5, ZKSCAN8, ZMYM1, ZNF112, ZNF134, ZNF136, ZNF14,
ZNF155, ZNF16, ZNF175, ZNF180, ZNF197, ZNF230, ZNF253, ZNF260, ZNF268, ZNF3, ZNF317, ZNF322, ZNF33A, ZNF350, ZNF383, ZNF391, ZNF396, ZNF397, ZNF41, ZNF416, ZNF417, ZNF426, ZNF43, ZNF430, ZNF439,
ZNF45, ZNF486, ZNF500, ZNF502, ZNF507, ZNF510, ZNF525, ZNF543, ZNF549, ZNF555, ZNF572, ZNF585B, ZNF606, ZNF611, ZNF619, ZNF620, ZNF623, ZNF627, ZNF644, ZNF7, ZNF701, ZNF737, ZNF766, ZNF773, ZNF790,
ZNF829, ZNF845, ZNF92, ZSCAN25, ZSCAN29, ZSCAN9, ZZZ3

Transcription factor: ZSCAN12 (zinc finger and SCAN domain containing 12)
